ZNF354B human tf ARCHS4 coexpression
Homo sapiens, Enrichr library ARCHS4 TFs Coexp

Set type: genes whose expression correlates most with the named gene across public RNA-seq samples
Resource: http://amp.pharm.mssm.edu/archs4

Genes (299):
ENOSF1, GLRX5, H2BC13, YY1AP1, SIAE, UBR4, NPLOC4, GLP2R, AC018442.1, RASEF, URB1, SPG11, TBX3, POLR2J3, RP11-958N24.1, FRK, DYNC1H1, SMG1, FSIP2, MCTP2, LLNLR-304A6.2, NR4A1, H2AC13, ZNF407, WDR90,
NTN3, TMEM107, ANTXR1, KLK4, POTEM, NRSN1, ATXN3, RIMBP3B, SETX, NUFIP2, BLTP1, SMCHD1, KIAA1328, PHB2, TNPO1, MYO1E, TRRAP, ARHGEF12, PKD1P1, RICTOR, ATP11B, KYNU, H3C13, EIF4A1, DPY19L2P2,
VPS13D, RP11-47G11.2, H2AC21, GOLGA2P7, UBE3C, RP11-225N10.3, VPS13A, H3C7, MORC4, LRBA, RP1-229K20.5, ERCC6, MYH11, H2AC18, SACK1A, CSKMT, MCFD2, GOLGA3, TLX2, H2BC17, DNHD1, H3C2, MED13L, H4C14, H2BC18,
DDX11, VPS13B, TYRO3P, RANBP2, TEX101, TRPM7, ITPRID2, SZT2, H2AC11, PPEF2, H1-4, RNY4P13, WASH5P, HUWE1, CFLAR, DIDO1, H4C5, SLC45A3, DNAJC10, CSPG4P10, PLCG2, HECTD4, ZNF75A, H3C15, HECTD1,
PEAK1, POLE, TCF20, ZFYVE26, ST8SIA1, MED13, H2AC4, H3C4, WTIP, TMEM14EP, MICAL3, CDK12, CYB5R4, BIRC6, ARFGEF2, NOTCH2, RLIM, RREB1, ZNF460, SACS, EIF4B, TTI2, MYO19, NEDD4, H1-3,
AKAP13, TRIP12, TASOR2, H2BC5, SFT2D2, H3C1, ZFHX3, H1-5, H4C4, WDFY3, NFAT5, BACH1, NR2C2, AMOTL1, ASH1L, H2AC14, ATP9B, RELL1, DDB1, DMXL1, H4C1, H1-2, NSD1, RALGAPA2, DNM1P47,
RP1-34B20.21, H2AC7, H4C11, KDM5C, SMAD6, PPP4R2, H2BC8, KMT2D, PTCH2, H4C13, H2BC11, DBP, B4GALNT2, H3C10, TAF1D, MAPK9, ZZEF1, ZBTB37, RP11-274B21.1, WDPCP, H2BC3, MICA, DOCK5, H2AC15, NUTM2B,
DMXL2, SLFNL1, ITPR2, UTRN, H3C14, OR51C1, MTOR, LRRC37A4P, RTEL1-TNFRSF6B, H2AC12, ERBIN, H4C2, RP11-5A19.5, TEKTIP1, PDE4D, H2AC17, RP11-124L9.2, INSYN2B, SP3, PANK3, BLTP2, MARCKSL1P1, ANO7, RPTOR, H2AC19,
HINT3, AHCTF1, CCDC85C, H2BC10, H2BC4, RBM15, NUMA1, SMAD2, AP000769.1, ACOX1, H3C12, HAPSTR1, KIAA0825, PTAR1, MOCOS, ATAD3B, PCNX1, H2AC20, FAM241A, LRRC37A15P, UBR5, RIMBP3C, CDCA4P4, LRATD1, CRYBG3,
GTF3C1, ANKLE2, SLC5A3, PLLP, HERC2, USP34, SPATA20P1, CEP192, JMJD1C, SMG1P1, MAP3K2, AGO2, MACF1, H3C8, H2BC21, SLMAP, EIF4A2, RIMBP3, SULT1B1, TRAPPC10, BLTP3A, H2BC7, DNM1P51, POTEI, EME2,
LRRK2, H4C16, PICALM, SPTBN1, TAOK1, UGGT1, CT476828.20, DYRK1A, SLK, CLN5, FANCA, CCDC125, HERC1, ESYT2, MAVS, TAOK2, MDM4, RBBP8P1, AC096921.2, PRKDC, H3C3, CDC5L, MGA, ZNF638, ELK4,
ACOT11, CHD8, ZBED6, FAT1, USP24, KMT2C, H3C11, LPP, TRIO, FASTKD4, H2BC15, TMPRSS15, SLED1, NBAS, ZNF562, VPS13C, CHD2, SMG1P3, NOTCH2NLA, SPOPL, CICP14, BLOC1S6, RNF169, H2AC8
